Organism: Homo sapiens
Source: MSigDB 2026.2.Hs, Human Phenotype Ontology

Members (23):
COL10A1, PTH1R, TMEM53, CCN6, UFSP2, SLC39A13, RAB33B, LOXL3, ARCN1, DYM, ACVR1, SLC13A1, CANT1, MATN3, COL9A3, COMP, CCN2, RAB3GAP2, COL9A2, COG1, SLC26A2, FZD2, COL9A1

Gene list: HP_BROAD_FEMORAL_NECK
Broad femoral neck. An abnormally wide femoral neck (which is the process of bone, connecting the femoral head with the femoral shaft). [https://orcid.org/0000-0002-0736-9199]
Exact source: HP:0006429
